# site-specific DNA-methyltransferase (adenine-specific) activity

Organism: Xenopus tropicalis
Source: Gene Ontology annotations
Aspect: molecular function
Evidence codes: IBA biological aspect of ancestor

Catalysis of the reaction: S-adenosyl-L-methionine + DNA adenine = S-adenosyl-L-homocysteine + DNA 6-methylaminopurine.

Genes annotated directly (1):
- mettl4 (methyltransferase 4, N6-adenosine): enables, IBA

Identifier: GO:0009007
Parent terms: is a S-adenosylmethionine-dependent methyltransferase activity; is a DNA-methyltransferase activity
